Organism: Macaca mulatta
Source: Gene Ontology annotations
Aspect: biological process
Evidence codes: IBA biological aspect of ancestor; IEA electronic annotation

Genes annotated directly (1):
- GNPTAB (N-acetylglucosamine-1-phosphate transferase subunits alpha and beta): involved in, IBA; IEA

GO term: N-glycan processing to lysosome
The modification of high-mannose N-glycans by UDP-N-acetylglucosamine-lysosomal-enzyme N-acetylglucosaminephosphotransferase and the subsequent removal of the N-acetylglucosamine residues yielding mannose-6-P that occurs in the ER-Golgi apparatus to N-glycans destined for the lysosome.
Identifier: GO:0016256
Parent terms: is a N-glycan processing; part of protein targeting to lysosome
